Organism: Homo sapiens
Source: miEAA, GO Annotations indirect mature

microRNAs (244):
hsa-miR-411-5p hsa-miR-6746-5p hsa-miR-520h hsa-miR-769-3p hsa-miR-4477b hsa-miR-623 hsa-miR-4684-5p hsa-miR-548ah-3p hsa-miR-8485 hsa-miR-6785-5p hsa-miR-323b-3p hsa-miR-6823-5p hsa-miR-5089-5p hsa-miR-6866-3p hsa-miR-4526 hsa-miR-5702 hsa-miR-6773-3p hsa-miR-1249-5p hsa-miR-4728-5p hsa-miR-640 hsa-miR-3120-3p hsa-miR-520g-3p hsa-miR-6817-3p hsa-miR-204-5p hsa-miR-5582-5p
hsa-miR-93-5p hsa-miR-548bb-3p hsa-miR-8082 hsa-miR-4731-3p hsa-miR-937-5p hsa-miR-324-3p hsa-miR-10b-5p hsa-miR-425-3p hsa-miR-6890-3p hsa-miR-6848-3p hsa-miR-4430 hsa-miR-149-3p hsa-miR-548p hsa-miR-744-3p hsa-miR-4722-5p hsa-miR-3620-3p hsa-miR-4493 hsa-miR-122-5p hsa-miR-6728-5p hsa-miR-548x-3p hsa-miR-1468-3p hsa-miR-6843-3p hsa-miR-548aj-3p hsa-miR-4524b-3p hsa-miR-6770-5p
hsa-miR-197-3p hsa-miR-4310 hsa-miR-520f-3p hsa-miR-455-3p hsa-miR-4537 hsa-miR-520c-3p hsa-miR-7154-5p hsa-miR-3617-3p hsa-miR-6790-3p hsa-miR-619-5p hsa-miR-8062 hsa-miR-6809-3p hsa-miR-4511 hsa-miR-148b-3p hsa-miR-5006-3p hsa-miR-6854-5p hsa-miR-152-3p hsa-miR-6765-3p hsa-miR-3938 hsa-miR-378a-5p hsa-miR-4524a-3p hsa-miR-4756-3p hsa-miR-143-5p hsa-miR-940 hsa-miR-520e-3p
hsa-miR-6849-3p hsa-miR-4768-3p hsa-miR-4795-3p hsa-miR-548h-3p hsa-miR-4433a-3p hsa-miR-4423-5p hsa-miR-520a-3p hsa-miR-485-5p hsa-miR-10a-5p hsa-miR-4780 hsa-miR-4478 hsa-miR-7162-3p hsa-miR-6513-3p hsa-miR-6879-3p hsa-miR-6832-5p hsa-miR-6808-5p hsa-miR-4801 hsa-miR-3672 hsa-miR-548am-3p hsa-miR-7152-5p hsa-miR-3135b hsa-miR-3910 hsa-miR-7856-5p hsa-miR-6821-3p hsa-miR-26b-5p
hsa-miR-200b-3p hsa-miR-6847-5p hsa-miR-506-3p hsa-miR-767-5p hsa-miR-1915-3p hsa-miR-7977 hsa-miR-4670-3p hsa-miR-3929 hsa-miR-126-5p hsa-miR-3147 hsa-miR-150-5p hsa-miR-7107-5p hsa-miR-6501-3p hsa-miR-4772-5p hsa-miR-6797-5p hsa-miR-6771-5p hsa-miR-3652 hsa-miR-605-3p hsa-miR-1304-3p hsa-miR-6501-5p hsa-miR-101-3p hsa-miR-3622b-3p hsa-miR-2392 hsa-miR-4510 hsa-miR-31-5p
hsa-miR-3714 hsa-miR-4534 hsa-miR-3941 hsa-miR-4732-5p hsa-miR-4257 hsa-miR-582-5p hsa-miR-548ae-3p hsa-miR-5695 hsa-miR-139-3p hsa-miR-1278 hsa-miR-6883-5p hsa-miR-8081 hsa-miR-4293 hsa-miR-383-5p hsa-miR-3942-3p hsa-miR-296-3p hsa-miR-6864-3p hsa-miR-4786-5p hsa-miR-544b hsa-miR-26a-5p hsa-miR-548ac hsa-miR-186-3p hsa-miR-372-3p hsa-miR-383-3p hsa-miR-450b-3p
hsa-miR-3660 hsa-miR-9-5p hsa-miR-335-5p hsa-miR-200c-3p hsa-miR-548aq-3p hsa-miR-4781-3p hsa-miR-339-5p hsa-miR-3175 hsa-miR-3613-3p hsa-miR-329-3p hsa-miR-124-3p hsa-miR-4789-5p hsa-miR-636 hsa-miR-615-3p hsa-miR-509-3p hsa-miR-6833-3p hsa-miR-218-5p hsa-miR-520d-3p hsa-miR-6764-5p hsa-miR-200a-3p hsa-miR-665 hsa-miR-450a-2-3p hsa-miR-6810-5p hsa-miR-548j-3p hsa-miR-1193
hsa-miR-3691-3p hsa-miR-6504-3p hsa-miR-188-5p hsa-miR-7110-3p hsa-miR-3622a-3p hsa-miR-6857-5p hsa-miR-375-3p hsa-miR-95-5p hsa-miR-4772-3p hsa-miR-6129 hsa-miR-302e hsa-miR-302a-3p hsa-miR-92a-3p hsa-miR-6832-3p hsa-miR-1976 hsa-miR-504-3p hsa-miR-6893-5p hsa-miR-6513-5p hsa-miR-211-5p hsa-miR-302b-3p hsa-miR-6787-3p hsa-miR-627-5p hsa-miR-4726-3p hsa-miR-4425 hsa-miR-6778-3p
hsa-miR-520b-3p hsa-miR-7157-5p hsa-miR-3074-5p hsa-miR-373-3p hsa-miR-548d-3p hsa-miR-3145-5p hsa-miR-1234-3p hsa-miR-6736-3p hsa-miR-4768-5p hsa-miR-4738-3p hsa-miR-34a-3p hsa-miR-5582-3p hsa-miR-4755-5p hsa-miR-6130 hsa-miR-3674 hsa-miR-6780b-3p hsa-miR-302c-3p hsa-miR-4649-3p hsa-miR-6878-3p hsa-miR-6825-5p hsa-miR-362-3p hsa-miR-2110 hsa-miR-8060 hsa-miR-1182 hsa-miR-6126
hsa-miR-6873-3p hsa-miR-183-5p hsa-miR-1827 hsa-miR-5694 hsa-miR-4707-3p hsa-miR-603 hsa-miR-7160-5p hsa-miR-6840-3p hsa-miR-302d-3p hsa-miR-6884-5p hsa-miR-4716-5p hsa-miR-500b-3p hsa-miR-6127 hsa-miR-4465 hsa-miR-548z hsa-miR-148a-3p hsa-miR-1306-5p hsa-miR-6133 hsa-miR-1297

microRNA set: beta-2-microglobulin binding (GO:0030881)
